Organism: Homo sapiens
Source: miEAA, NPInter mature

microRNAs (2):
- hsa-miR-193b-3p
- hsa-miR-615-3p

microRNA set: ATP13A2
